Organism: Homo sapiens
Source: DisGeNET, curated associations
Class: Disease or Syndrome

Associated genes (6):
- DMD (dystrophin): score 1.00; CTD, GENOMICS_ENGLAND, ORPHANET, UNIPROT; 18 papers
- TGFB1 (transforming growth factor beta 1): score 0.40; CTD; 1 papers
- LTBP4 (latent transforming growth factor beta binding protein 4): score 0.40; ORPHANET; 1 papers
- CD4 (CD4 molecule): score 0.30; CTD; 1 papers
- CCL2 (C-C motif chemokine ligand 2): score 0.30; CTD; 1 papers
- POSTN (periostin): score 0.30; CTD; 1 papers

Disease: Muscular Dystrophy, Duchenne
UMLS: C0013264
